Relations of Homo sapiens TNFRSF17 in MSigDB transcription factor motif sets, through Pathway Commons

TNFRSF17 has its expression controlled by CDX2; IRF8; LEF1; MEF2A; MYOD1; STAT1; STAT2; TBP; ZEB1.